# 16365179-TableA2

Organism: Homo sapiens
Source: Harmonizome dataset GeneSigDB Published Gene Signatures
Set type: PubMedID
Association: gene-PubMedID associations by PubMedID of publication reporting gene signature
Measurement: association by data aggregation

Genes (208):
CHD2, IL1R1, PRSS12, OTP, PGM2, FKBP5, MECOM, AKR1C1, LAMA4, CDH13, APC, FMO5, PIM3, IER3, MASP1, FST, LRRC61, TMEM158, FAM89A, WFDC1, LPAR1, COL8A1, SEMA3A, ZC3H13, PHLDA1,
RAB27B, KCNAB2, ITGB8, TCIM, PRR5, CPZ, POLG2, SGMS2, PIK3C3, STXBP6, TNC, LDAF1, VAMP4, TAGLN, SMAP2, CD34, SERPINB1, B3GLCT, NPL, NPTX1, ZNF655, PRRX2, LIF, MLPH, CERS6,
KCNK3, TPD52L1, CXCL2, ABCC2, PSD3, PCDHB15, TULP3, WRAP53, IPO4, TBX3, CDKN1C, PAPPA, RPL37, MSX2, SCN8A, ARF1, DHX37, SNCG, CLIP1, PLEKHG5, MT1F, TMPRSS15, CIMIP6, KCNJ5-AS1, STC1,
NFAT5, NIN, IGF2, CCN4, NKD2, RHOBTB3, RUMY1, GLRB, TFDP1, GPRC5B, NFIB, GABRA2, VCAM1, SOX17, DHRS3, MEG3, TNFRSF19, DMRTC2, SYNPO2, WASF2, PLAC8, SCAMP5, CCL2, POPDC3, XYLT1,
GREM2, TNFAIP6, VLDLR, P3H3, GPC5, NBL1, GOLGA8A, B4GALNT4, ZNF638, SQLE, BMP5, GFOD3P, CSGALNACT1, LCP1, GARNL3, STRA6, SPARC, SLC14A1, SPEN, EHF, IFIT1, RGP1, XIST, IQCK, ANKRD1,
CCND1, HSPB6, SLPI, ST3GAL1, KYNU, DEF6, NOTCH2NLA, CD53, SOD2, HECTD4, SLC25A45, SHISAL1, GPRIN1, FANCC, LMAN1L, TRIM50, LMTK2, CSRP3, TFPI2, ZC3H12A, CCL8, DIP2C, ANK2, PRKAA2, FBXO32,
MPST, CSF2, ABCG5, TNFAIP3, FAABTP, QPCT, EIF4A2, SLC22A5, SUSD4, S1PR3, TENT5C, C19orf33, STC2, DNA2, TP53I11, SDC1, GPAT3, SF1, FAM120B, CYP1B1, IL6, RGCC, CD44, GALNT15, SPATA12,
DYRK1B, CXCL1, LDB2, PITPNC1, NR2F1, PHC2, ZNF285, CACNA1H, AGR3, HHAT, TCN1, COL1A1, ETV1, KRT8, IGFBP5, RND3, TDRP, SLC15A2, EDNRA, PDE5A, EXTL1, EP400P1, MGMT, MT1E, MT1X,
FOXF2, KCNMB4, MGST2, NFIX, LINS1, INHBA, ADPRM, RBM19

Study: PMID:16365179
Link: http://genesigdb.org/genesigdb/signaturedetail.jsp?signatureId=16365179-TableA2
